antigen processing and presentation of peptide antigen
Homo sapiens, miEAA, miRPathDB GO Biological process mature

microRNAs (4):
- hsa-miR-148a-3p
- hsa-miR-16-5p
- hsa-miR-331-3p
- hsa-miR-503-5p
